SPERM HEAD
Homo sapiens, Enrichr library COMPARTMENTS Curated 2025

Set type: proteins located in a subcellular compartment
Resource: https://compartments.jensenlab.org/Search

Genes (14):
- PCDH11Y (protocadherin 11 Y-linked)
- CST11 (cystatin 11)
- ADAM29 (ADAM metallopeptidase domain 29)
- ADAM30 (ADAM metallopeptidase domain 30)
- LOC112694756 (uncharaterized LOC112694756)
- DEFB132 (defensin beta 132)
- ADAM20 (ADAM metallopeptidase domain 20)
- WBP2NL (WBP2 N-terminal like)
- ADAM21 (ADAM metallopeptidase domain 21)
- CYLC1 (cylicin 1)
- TACR1 (tachykinin receptor 1)
- ACTL9 (actin like 9)
- TACR2 (tachykinin receptor 2)
- PLCZ1 (phospholipase C zeta 1)
